# seam cell (part 1 of 2)

Organism: Caenorhabditis elegans
Source: WormBase anatomy annotations

a group of hypodermal cells that lie along the apical midline of the hypodermis, at the extreme left and right sides between nose and tail

Genes expressed here (357):
- aakg-5: WBPaper00044832
- acn-1: WBPaper00006295 | enriched, WBPaper00065841
- aco-1: WBPaper00005703
- acs-1: WBPaper00040893 | enriched, WBPaper00061340
- acs-20: WBPaper00035868
- acs-3: WBPaper00037667 | enriched, WBPaper00061340; WBPaper00065841
- acs-4: WBPaper00046981
- adbp-1: WBPaper00032169
- add-1: WBPaper00006525; WBPaper00040733
- aff-1: WBPaper00029363; WBPaper00050879
- agmo-1: WBPaper00046585 | enriched, WBPaper00065841
- ajm-1: WBPaper00035157
- akir-1: WBPaper00006525; WBPaper00054913
- alg-1: WBPaper00006525; WBPaper00034755; WBPaper00040911; 1 more
- alg-2: WBPaper00040911; WBPaper00065028
- amph-1: WBPaper00048715
- ant-1.2: WBPaper00031899
- apl-1: WBPaper00031506; WBPaper00037897
- apr-1: WBPaper00003991; WBPaper00046295; WBPaper00053617
- arf-5 (ADP-ribosylation factor): WBPaper00024631
- arx-2: WBPaper00051077
- bah-1: WBPaper00035152
- bar-1: WBPaper00003200; WBPaper00024331
- bath-42: WBPaper00032915
- baz-2: WBPaper00003997
- bed-3: WBPaper00035599 | enriched, WBPaper00065841
- bet-1: WBPaper00036007
- blmp-1: WBPaper00045017 | enriched, WBPaper00065841
- bro-1: WBPaper00013466; WBPaper00030954; WBPaper00031094 | enriched, WBPaper00061340
- bus-12: WBPaper00037686 | enriched, WBPaper00061340
- bus-18: WBPaper00036723
- bus-2: WBPaper00036131; WBPaper00037686 | enriched, WBPaper00061340; WBPaper00065841
- bus-4: WBPaper00037686 | enriched, WBPaper00061340; WBPaper00065841
- bus-5: WBPaper00049393 | enriched, WBPaper00065841
- bus-8B: WBPaper00031667 | enriched, WBPaper00061340
- C05C8.7: WBPaper00006525 | enriched, WBPaper00061340; WBPaper00065841
- C06G1.1: WBPaper00045871 | enriched, WBPaper00061340; WBPaper00065841
- C09F5.1: WBPaper00053826 | enriched, WBPaper00061340; WBPaper00065841
- C14C6.3: WBPaper00035424
- C25E10.12: WBPaper00006525 | enriched, WBPaper00061340
- cacn-1 (Splicing factor Cactin): WBPaper00045459
- cam-1: WBPaper00053617 | uncertain, WBPaper00003851
- catp-6: WBPaper00044313
- ccdc-55 (Nuclear speckle splicing regulatory protein 1 homolog): WBPaper00040713
- cdc-25.2: WBPaper00050501
- cdc-42: WBPaper00053971
- cdc-6: WBPaper00029399
- cdh-3: WBPaper00002636; WBPaper00057287 | enriched, WBPaper00065841
- cdh-4: WBPaper00057287
- ceh-10: WBPaper00029055 | enriched, WBPaper00050990
- ceh-13: WBPaper00032330
- ceh-16: WBPaper00006525; WBPaper00024903; WBPaper00034732 | enriched, WBPaper00061340
- ceh-20: WBPaper00043932
- ceh-43: enriched, WBPaper00050990; WBPaper00065841
- cest-24: WBPaper00006465 | enriched, WBPaper00065841
- che-14: WBPaper00004384 | enriched, WBPaper00065841
- cki-1 (Cyclin-dependent kinase inhibitor 1): WBPaper00003201
- cki-2 (Cyclin-dependent kinase inhibitor domain-containing protein): WBPaper00034720
- clc-2: WBPaper00005946
- clh-1: WBPaper00003816; WBPaper00004423; WBPaper00060925
- clp-7: WBPaper00040962
- cnb-1: WBPaper00005483
- cnc-4 (CaeNaCin (Caenorhabditis bacteriocin)): WBPaper00035424 | enriched, WBPaper00061340; WBPaper00065841
- cogc-3: WBPaper00026979
- col-19 (Cuticle collagen 19): WBPaper00002222; WBPaper00046304
- col-7: WBPaper00002222
- crh-2: WBPaper00042262
- crld-1: WBPaper00055605
- ctbp-1: WBPaper00045315
- cul-2: WBPaper00003829
- cut-1: WBPaper00001456; WBPaper00025242
- cut-5: WBPaper00025242 | enriched, WBPaper00061340
- cwn-1: WBPaper00028436; WBPaper00043969
- cwn-2: WBPaper00040343
- dac-1: WBPaper00006525; WBPaper00029055 | enriched, WBPaper00065841
- daf-14: WBPaper00003883
- daf-16: WBPaper00027076; WBPaper00042262
- daf-36: WBPaper00027186
- daf-41: WBPaper00046600
- daf-42: WBPaper00065378
- dao-4: WBPaper00044857
- ddr-2: WBPaper00041722
- ddx-23: WBPaper00048898
- dex-1: WBPaper00055641; WBPaper00055692 | enriched, WBPaper00061340; WBPaper00065841
- dlg-1: WBPaper00004983
- dnc-2: WBPaper00038444
- doxa-1: WBPaper00041607
- dpy-19: WBPaper00057287
- dpy-7: WBPaper00024920 | uncertain, WBPaper00002736
- dre-1 (F-box domain-containing protein;F-box protein dre-1): WBPaper00045017
- drl-1: WBPaper00045036
- efn-4: WBPaper00049274
- egl-18: WBPaper00004833; WBPaper00029055; WBPaper00042342
- egl-20: WBPaper00055028
- ehbp-1: WBPaper00036404
- elp-1: WBPaper00032363
- elt-1: WBPaper00042315 | enriched, WBPaper00061340; WBPaper00065841
- elt-6: WBPaper00004833
- enu-3.1 (ENhancer of Uncoordination): partial, WBPaper00038105
- eps-8 (SAM domain-containing protein;SH3 domain-containing protein): WBPaper00027626
- ergo-1: WBPaper00065028
- erm-1: WBPaper00059887
- ess-2: WBPaper00045690
- ets-4: WBPaper00004512; WBPaper00037624
- exoc-7: WBPaper00040841
- F44F4.3: enriched, WBPaper00050990; WBPaper00065841
- F53A10.2: WBPaper00006194
- fasn-1: WBPaper00037955 | enriched, WBPaper00061340; WBPaper00065841
- fhod-1: WBPaper00044916
- frk-1: WBPaper00048523
- fzr-1 (Fizzy-related protein homolog): WBPaper00046296
- gap-2: WBPaper00003085 | uncertain, WBPaper00003085
- gfat-1: WBPaper00006525; WBPaper00045007
- gid-8: WBPaper00006525; WBPaper00038444
- glo-2: WBPaper00041456
- gly-1: WBPaper00005030
- gly-16: WBPaper00005030
- gly-18: WBPaper00005030
- gmap-2: WBPaper00064675
- gos-28 (Golgi SNAP receptor complex member 1): WBPaper00034768
- gpa-4: WBPaper00061757
- gpb-1: WBPaper00002525
- grd-10: WBPaper00006525; WBPaper00028754 | enriched, WBPaper00061340; WBPaper00065841
- grd-13: WBPaper00006525; WBPaper00028754 | enriched, WBPaper00061340; WBPaper00065841
- grd-14: WBPaper00006525 | enriched, WBPaper00061340; WBPaper00065841
- grd-16: WBPaper00006525; WBPaper00028754 | enriched, WBPaper00061340; WBPaper00065841
- grd-3 (Ground-like domain-containing protein): WBPaper00003717; WBPaper00005382 | enriched, WBPaper00061340; WBPaper00065841
- grd-5: WBPaper00003717; WBPaper00028754 | enriched, WBPaper00065841
- grd-7: WBPaper00028754
- grh-1: WBPaper00064942 | enriched, WBPaper00065841
- grl-10: WBPaper00006525; WBPaper00028754 | enriched, WBPaper00061340
- grl-27: WBPaper00028754
- grl-5: WBPaper00061320 | enriched, WBPaper00061340; WBPaper00065841 | uncertain, WBPaper00058700
- grl-7: WBPaper00006525; WBPaper00061320 | enriched, WBPaper00061340; WBPaper00065841 | uncertain, WBPaper00058700
- gvd-1: WBPaper00066528
- H16D19.3: WBPaper00029055 | enriched, WBPaper00065841
- hasp-1: WBPaper00006194
- hch-1: WBPaper00002539 | enriched, WBPaper00061340 | uncertain, WBPaper00002539
- hcp-3: partial, WBPaper00005281
- hda-4: WBPaper00005287
- hex-4: WBPaper00030867
- hir-1: WBPaper00055344
- hmr-1: WBPaper00055566
- hpk-1: WBPaper00053206
- hsp-4: WBPaper00006525; WBPaper00052970; WBPaper00056441
- idh-1: WBPaper00006525 | enriched, WBPaper00061340
- igcm-1: WBPaper00033047 | enriched, WBPaper00065841
- igcm-3: WBPaper00033047
- inx-13: WBPaper00005286 | enriched, WBPaper00061340
- inx-5: WBPaper00005286 | enriched, WBPaper00061340
- ipla-2: WBPaper00045355
- K06H6.1 (Methyltransf_11 domain-containing protein): WBPaper00035424
- K10C3.4: WBPaper00032230
- kin-19: WBPaper00037838
- kin-20: WBPaper00024931
- lag-2: WBPaper00051420
- lbp-5: WBPaper00006525; WBPaper00039781 | enriched, WBPaper00061340
- lea-1: WBPaper00062379
- lep-2: WBPaper00049156
- lep-5: WBPaper00056551
- let-413: WBPaper00004214
- let-502: WBPaper00006525; WBPaper00002726
- let-60: WBPaper00065908 | partial, WBPaper00003049
- let-653: WBPaper00006525 | enriched, WBPaper00061340; WBPaper00065841
- let-7: WBPaper00032329; WBPaper00005971; WBPaper00026854; 2 more
- lgg-1: WBPaper00006525; WBPaper00006070; WBPaper00038444
- lin-13: WBPaper00004202
- lin-17: partial, WBPaper00002543
- lin-22: WBPaper00053295 | enriched, WBPaper00065841 | uncertain, WBPaper00053295
- lin-25: WBPaper00003330
- lin-29: WBPaper00002521; WBPaper00003403; WBPaper00059516
- lin-31: partial, WBPaper00029055
- lin-39: WBPaper00032330
- lin-4: WBPaper00032329; WBPaper00026854; WBPaper00037676; 2 more
- lin-41: WBPaper00027076
- lin-42: WBPaper00003729; WBPaper00006525; WBPaper00040467 | enriched, WBPaper00065841
- lin-46: WBPaper00013416; WBPaper00061895
- lipl-4: WBPaper00040180
- lis-1: WBPaper00029200
- lit-1: WBPaper00036466
- lnkn-1: WBPaper00046064
- lpr-1: WBPaper00032973 | enriched, WBPaper00065841
- lpr-5: WBPaper00026629 | enriched, WBPaper00061340; WBPaper00065841
- lron-9: WBPaper00040470
- ltd-1: WBPaper00005281; WBPaper00005491; WBPaper00038444 | enriched, WBPaper00065841
- mab-10: WBPaper00040121
- mab-20: WBPaper00003939
- maph-1.1: WBPaper00049959
- mboa-1: WBPaper00006525 | enriched, WBPaper00061340; WBPaper00065841
- mcm-4: WBPaper00037904
- mec-5: WBPaper00002379
- mel-11 (cGMP-dependent protein kinase interacting domain-containing protein): WBPaper00003517
- mfb-1: WBPaper00024548
- mig-14: WBPaper00045530
- mig-22: WBPaper00006525; WBPaper00024879; WBPaper00028501 | enriched, WBPaper00065841
- mir-228: WBPaper00032329; WBPaper00031382
- mir-237: WBPaper00032329; WBPaper00026854
- mir-247: WBPaper00032927
- mir-249: WBPaper00032927
- mir-34: WBPaper00050488
- mir-42: WBPaper00032329; WBPaper00032188
- mir-43: WBPaper00032188
- mir-44 (ncRNA): WBPaper00032329; WBPaper00032188
- mir-48: WBPaper00032329; WBPaper00026781; WBPaper00026854
- mir-53: WBPaper00032329; WBPaper00036127
- mir-57 (ncRNA): partial, WBPaper00037133
- mir-61: WBPaper00032927
- mir-84: WBPaper00032329; WBPaper00025025; WBPaper00026854; 1 more
- mir-87: WBPaper00036050
- mlt-7: WBPaper00033104
- mom-2: WBPaper00028436 | partial, WBPaper00038522
- mon-2: WBPaper00062293
- mrp-1: WBPaper00026626
- mtm-9: WBPaper00037794
- mup-4: WBPaper00004798
- myrf-1: WBPaper00040293
- nas-3: WBPaper00035910
- nas-36: WBPaper00024242
- nas-37: WBPaper00006525; WBPaper00035910
- nas-7: WBPaper00035910 | enriched, WBPaper00065841
- nath-10: WBPaper00061466
- nck-1: WBPaper00006525; WBPaper00038275
- ncr-1: WBPaper00024550
- ncx-9: WBPaper00050783
- ngat-1: WBPaper00052947
- nhr-113: WBPaper00029055 | enriched, WBPaper00065841
- nhr-116: WBPaper00041419
- nhr-127: WBPaper00005281 | enriched, WBPaper00061340
- nhr-129: WBPaper00041419
- nhr-148: WBPaper00006525; WBPaper00029055
- nhr-150: WBPaper00029055 | enriched, WBPaper00061340; WBPaper00065841
- nhr-165 (Nuclear receptor domain-containing protein): WBPaper00029055 | enriched, WBPaper00061340
- nhr-23: WBPaper00060545; WBPaper00065319; WBPaper00066055
- nhr-245: WBPaper00041419
- nhr-25: WBPaper00004329; WBPaper00024664; WBPaper00044288; 1 more | enriched, WBPaper00065841
- nhr-270: WBPaper00041419 | enriched, WBPaper00061340
- nhr-41: WBPaper00006412; WBPaper00029055
- nhr-47: uncertain, WBPaper00029055
- nhr-60: WBPaper00030774
- nhr-73: WBPaper00003754; WBPaper00029055 | enriched, WBPaper00065841
- nhr-74: WBPaper00003754 | enriched, WBPaper00065841
- nhr-85: WBPaper00066094
- nhr-91: WBPaper00006412
- nhx-8: WBPaper00006525; WBPaper00005421
- nmy-2 (Myosin-11): WBPaper00051366
- noca-2: WBPaper00064679
- nrde-3: WBPaper00065028; WBPaper00067134
- nstp-4: WBPaper00006525; WBPaper00030855
- ntp-1 (Nucleoside-triphosphatase ntp-1): enriched, WBPaper00050990; WBPaper00061340; WBPaper00065841
- nud-2 (Protein nud-2): WBPaper00028525
- osm-11: WBPaper00032102 | enriched, WBPaper00065841
- pah-1: WBPaper00003783
- pan-1: WBPaper00042412; WBPaper00061377
- paqr-2: WBPaper00039827
- pat-12: WBPaper00037850
- pdi-3: WBPaper00005704
- peb-1: uncertain, WBPaper00013471
- pig-1: WBPaper00027680
- plx-1: WBPaper00006525; WBPaper00005257; WBPaper00013415
- pmr-1 (Calcium-transporting ATPase): WBPaper00024915
- pmt-1: WBPaper00038215 | enriched, WBPaper00065841
- pop-1: WBPaper00002998
- ppk-1: WBPaper00031242
- pps-1: WBPaper00027123
- pry-1: WBPaper00044857; WBPaper00053617; WBPaper00060779
- pst-1: WBPaper00035477; WBPaper00036358 | enriched, WBPaper00061340
- ptps-1 (Putative 6-pyruvoyl tetrahydrobiopterin synthase): WBPaper00046585
- ptr-18: WBPaper00061320 | enriched, WBPaper00065841
- ptr-4: WBPaper00062109 | enriched, WBPaper00061340; WBPaper00065841
- ptrn-1: WBPaper00048540
- R09B5.11: WBPaper00042558 | enriched, WBPaper00061340; WBPaper00065841
- rab-10 (Ras-related protein Rab-10): WBPaper00027018
- rab-6.2: WBPaper00040563
- rbm-26: WBPaper00006525; WBPaper00029055
- rcan-1: WBPaper00005829; WBPaper00050471
- ref-1: WBPaper00025236
- rep-1: WBPaper00032402
- rhgf-2: WBPaper00047112
- rib-1: WBPaper00050624
- rig-4: WBPaper00033047 | enriched, WBPaper00065841
- rme-8: WBPaper00004810
- rml-3: WBPaper00066191 | enriched, WBPaper00061340
- rml-4: WBPaper00049393 | enriched, WBPaper00061340
- rnf-121 (E3 ubiquitin ligase rnf-121): WBPaper00036076
- rnt-1: WBPaper00006525; WBPaper00005040; WBPaper00026860; 4 more
- rol-3: WBPaper00042458
- rol-6: WBPaper00065319 | enriched, WBPaper00065841
- rsd-3: WBPaper00049720
- samt-1: WBPaper00006525 | enriched, WBPaper00061340; WBPaper00065841
- sax-1: WBPaper00004340
- sea-2: WBPaper00038300
- sel-2: WBPaper00005281; WBPaper00028987
- sel-7: WBPaper00033452
- set-1: WBPaper00006525; WBPaper00005352
- sgcb-1: WBPaper00031003
- sma-9: WBPaper00006346
- smo-1: WBPaper00006525; WBPaper00024467
- smp-1: WBPaper00005258 | partial, WBPaper00025240
- snf-12: WBPaper00038424
- somi-1: WBPaper00040280
- sop-3 (Mediator complex subunit 1;Mediator of RNA polymerase II transcription subunit 1.1): WBPaper00004616
- sox-2: WBPaper00047042
- spsb-1: WBPaper00044287
- sptf-1: WBPaper00046530
- sptf-3: WBPaper00043906
- sqv-4: WBPaper00005541 | enriched, WBPaper00061340
- sqv-7: WBPaper00005540
- srap-1: WBPaper00042458 | enriched, WBPaper00065841
- srbc-58 (Serpentine Receptor, class BC (Class B-like)): WBPaper00006525; WBPaper00053510
- srf-3: WBPaper00024246 | enriched, WBPaper00061340
- srh-130: uncertain, WBPaper00053510
- srj-45: WBPaper00050558
- srp-2: WBPaper00006476
- srz-14: WBPaper00006525; WBPaper00053510
- sta-2: WBPaper00038424 | enriched, WBPaper00065841
- sulp-5: WBPaper00025075 | enriched, WBPaper00065841
- syx-4: WBPaper00003608
- syx-6: WBPaper00006525; WBPaper00030963
- T07D10.3: WBPaper00029055 | enriched, WBPaper00065841
- T14B1.1: WBPaper00027076
- T25G12.3: enriched, WBPaper00050990; WBPaper00065841
- T27A10.6: WBPaper00026629
- tat-3: WBPaper00032240
- tax-6: WBPaper00005483; WBPaper00024562
- tba-8: WBPaper00002319
- tbc-3 (Rab-GAP TBC domain-containing protein): WBPaper00031898
- teg-1: WBPaper00050164
- ten-1: WBPaper00025239
- tes-1: WBPaper00064685
- tiar-1 (Cytotoxic granule-associated RNA binding protein tiar-1;RRM domain-containing protein): WBPaper00040559
- timp-1 (NTR domain-containing protein): WBPaper00056623

Identifier: WBbt:0005753
Parent terms: is a hypodermal cell
Child terms with annotated genes: H2R (15); H2L (15); H1R (18); H1L (23); H0R (15); H0L (21); V6R (27); V6L (24); V5R (22); V5L (23); V4R (27); V4L (24); V3R (29); V3L (33); V2R (25); V2L (21); V1R (24); V1L (23); TR (18); TL (23); male tail seam cell (3); male alae seam cell (1); se seam cell (2)
